Organism: Macaca mulatta
Source: Gene Ontology annotations
Aspect: biological process
Evidence codes: IBA biological aspect of ancestor; IEA electronic annotation

Genes annotated directly (2):
- ALDH18A1 (aldehyde dehydrogenase 18 family member A1): involved in, IEA
- OTC (ornithine transcarbamylase): involved in, IEA; IBA

GO term: L-citrulline biosynthetic process
The chemical reactions and pathways resulting in the formation of L-citrulline, N5-carbamoyl-L-ornithine, an alpha amino acid not found in proteins.
Identifier: GO:0019240
Synonyms: citrulline anabolism; citrulline biosynthesis; citrulline formation; citrulline synthesis
Parent terms: is a amino acid biosynthetic process; is a non-proteinogenic amino acid biosynthetic process
